Organism: Homo sapiens
Source: Gene Ontology annotations
Aspect: molecular function
Evidence codes: IC inferred by curator

Genes annotated directly (5):
- JUP (junction plakoglobin): enables, IC PMID:17924338
- PKP2 (plakophilin 2): enables, IC PMID:22889254
- DSG2 (desmoglein 2): enables, IC PMID:16505173
- DSP (desmoplakin): enables, IC PMID:12373648
- DSC2 (desmocollin 2): enables, IC PMID:23863954

GO term: cell adhesive protein binding involved in bundle of His cell-Purkinje myocyte communication
Binding to a protein or protein complex that results in the connection of a bundle of His cell with a Purkinje myocyte and contributes to the communication between the two cells.
Identifier: GO:0086083
Parent terms: is a protein binding involved in heterotypic cell-cell adhesion
